Organism: Homo sapiens
Source: miEAA, GO Annotations indirect mature

microRNAs (41):
hsa-miR-1-3p hsa-miR-1179 hsa-miR-1250-3p hsa-miR-1324 hsa-miR-153-5p hsa-miR-16-5p hsa-miR-193b-3p hsa-miR-24-3p hsa-miR-26b-5p hsa-miR-296-3p hsa-miR-323a-5p hsa-miR-342-5p hsa-miR-3622a-3p hsa-miR-3622b-3p hsa-miR-3664-3p hsa-miR-3675-3p hsa-miR-3934-3p hsa-miR-4293 hsa-miR-4433a-3p hsa-miR-4520-2-3p hsa-miR-4524b-3p hsa-miR-4529-3p hsa-miR-4684-5p hsa-miR-4768-3p hsa-miR-4786-5p
hsa-miR-544b hsa-miR-548c-3p hsa-miR-5583-3p hsa-miR-5696 hsa-miR-579-3p hsa-miR-6072 hsa-miR-6507-3p hsa-miR-664b-3p hsa-miR-6758-3p hsa-miR-6765-3p hsa-miR-6771-3p hsa-miR-6849-3p hsa-miR-6891-3p hsa-miR-7162-3p hsa-miR-92a-3p hsa-miR-93-3p

microRNA set: tRNA wobble base 5-methoxycarbonylmethyl-2-thiouridinylation (GO:0002926)
